Organism: Mus musculus
Source: Mouse Genome Informatics, Mammalian Phenotype annotations of single-gene genotypes

Genes whose perturbation gives this phenotype (12):
- Bmp7 (bone morphogenetic protein 7): Bmp7<tm1.2Dgra>/Bmp7<tm1.2Dgra> PMID:19127565
- Enam (enamelin): Enam<tm1.1Jcch>/Enam<+> PMID:18252720; Enam<tm1.1Jcch>/Enam<+> PMID:24603688
- Irx1 (Iroquois homeobox 1): Irx1<tm1(KOMP)Vlcg>/Irx1<tm1(KOMP)Vlcg> PMID:28746823
- Ltbp1 (latent transforming growth factor beta binding protein 1): Ltbp1<tm1Rawe>/Ltbp1<tm1Rawe> PMID:17950478
- Mast4 (microtubule associated serine/threonine kinase family member 4): Mast4<em1Sjkm>/Mast4<em1Sjkm> PMID:38945953
- Nectin1 (nectin cell adhesion molecule 1): Nectin1<tm1Ytk>/Nectin1<tm1Ytk> PMID:21038445
- Nectin3 (nectin cell adhesion molecule 3): Nectin3<tm1Ytk>/Nectin3<tm1Ytk> PMID:21038445
- Nfic (nuclear factor I/C): Nfic<tm1Rmg>/Nfic<tm1Rmg> PMID:12529411
- Osr2 (odd-skipped related 2): Osr2<tm1Jian>/Osr2<tm1Jian> PMID:21420399
- Pax9 (paired box 9): Pax9<tm1(Osr2)Jian>/Pax9<tm1(Osr2)Jian> PMID:21420399
- Tnn (tenascin N): Tnn<tm1b(KOMP)Wtsi>/Tnn<tm1b(KOMP)Wtsi> PMID:33552067
- Zmpste24 (zinc metallopeptidase, STE24): Zmpste24<tm1Sgy>/Zmpste24<tm1Sgy> PMID:12235369

Further genes annotated to more specific terms (15):
Amelx Dlx5 E330023G01Rik Foxn3 Gata3 Gja1 Grem2 It Lmna Lrp6 Mmp14 Npr2 Ostm1 Prickle1 Wwp2

Phenotype: abnormal lower incisor morphology
any structural anomaly of the lower set of long teeth that are the most anterior and prominent in the jaw
Identifier: MP:0030136
Synonyms: abnormal lower jaw incisor morphology'; abnormal mandibular incisor morphology
Parent terms: is a abnormal incisor morphology
Child terms with annotated genes: small lower incisors (11); long lower incisors (5); fused lower incisors (1)
